# Mouth Abnormalities

Organism: Homo sapiens
Source: Harmonizome dataset HuGE Navigator Gene-Phenotype Associations
Set type: phenotype
Association: gene-phenotype associations by automated GWAS curation
Measurement: genetic association by text-mining

any structural anomaly of the oral cavity (Mammalian Phenotype Ontology, MP_0000452)

Genes (24):
HDAC4, EPHX1, XRCC3, SP100, ZNF202, ALX4, APEX1, MTHFR, MLPH, MAPT, SPPL2C, GLI3, BHMT, XRCC1, CYP1A1, ADH1C, BHMT2, ERCC2, LEF1, CD44, ADTRP, CRHR1, SCN3B, OGG1
